# MG(14:1(9Z)/0:0/0:0)

Organism: Homo sapiens
Source: Harmonizome dataset HMDB Metabolites of Enzymes
Set type: metabolite
Association: protein-metabolite associations by manual literature curation
Measurement: association by literature curation

Genes (8):
- MOGAT1 (monoacylglycerol O-acyltransferase 1)
- LIPE (lipase E, hormone sensitive type)
- MGLL (monoglyceride lipase)
- ACP6 (acid phosphatase 6, lysophosphatidic)
- MOGAT2 (monoacylglycerol O-acyltransferase 2)
- MOGAT3 (monoacylglycerol O-acyltransferase 3)
- ENPP6 (ectonucleotide pyrophosphatase/phosphodiesterase 6)
- AGK (acylglycerol kinase)

Link: http://www.hmdb.ca/metabolites/HMDB11562
